Relations of Homo sapiens MAB21L1 in MSigDB transcription factor motif sets, through Pathway Commons

MAB21L1 has its expression controlled by ATP12A; CRX; FOXA1; FOXM1; FOXO4; HMGA1; IRF1; LEF1; LHX3; MAZ; MEF2A; MSX1; NF1; PAX3; PAX4; PITX2; PRRX2; SRY; STAT6; VSX1; ZEB1.